# presumptive preglomerular region

Organism: Danio rerio
Source: Alliance of Genome Resources curated wild-type expression
Aspect: zebrafish anatomy

Region that gives rise to various caudal tubercular structures in the preglomerular region This region is non ventricular neural proliferation zone and doesn't express GABA.

Genes expressed here (2):
- dre-mir-153a (microRNA 153a): (Larval:Day 5, RNA in situ) PMID:17711588
- dre-mir-222 (microRNA 222): (Larval:Day 5, RNA in situ) PMID:17711588

Identifier: ZFA:0005909
Parent terms: is a embryonic structure
